Organism: Homo sapiens
Source: Harmonizome dataset GO Molecular Function Annotations 2023
Set type: molecular function
Association: gene-molecular function associations from curated gene annotations
Measurement: association by literature curation

Genes (12):
DLG4, GNAS, IGSF11, NETO1, NETO2, NSF, SHANK1, SHANK2, SHANK3, SHISA6, SHISA7, SQSTM1

Set: ionotropic glutamate receptor binding
Interacting selectively and non-covalently with an ionotropic glutamate receptor. Ionotropic glutamate receptors bind glutamate and exert an effect through the regulation of ion channels. (Gene Ontology, GO_0035255)
Link: http://amigo.geneontology.org/amigo/term/GO:0035255
